preretinal fibrosis
Xenopus tropicalis, Alliance of Genome Resources disease annotations

A membrane on the vitreal surface of the retina resulting from the proliferation of one or more of three retinal elements: (1) fibrous astrocytes; (2) fibrocytes; and (3) retinal pigment epithelial cells. Localized epiretinal membranes may occur at the posterior pole of the eye without clinical signs or may cause marked loss of vision as a result of covering, distorting, or detaching the fovea centralis. Epiretinal membranes may cause vascular leakage and secondary retinal edema. In younger individuals some membranes appear to be developmental in origin and occur in otherwise normal eyes. The majority occur in association with retinal holes, ocular concussions, retinal inflammation, or after ocular surgery. (Newell, Ophthalmology: Principles and Concepts, 7th ed, p291)

Identifier: DOID:2006
Synonyms: cellophane maculopathy; epiretinal membrane; ERM; macular puckering of retina; macular retinal puckering
Parent terms: is a degeneration of macula and posterior pole
Evidence codes: IEA electronic annotation

Associated genes (3):
- timp1 (TIMP metallopeptidase inhibitor 1): marker via orthology, IEA based on TIMP1 (Hsa)
- timp3 (TIMP metallopeptidase inhibitor 3): marker via orthology, IEA based on TIMP3 (Hsa)
- timp2 (TIMP metallopeptidase inhibitor 2): marker via orthology, IEA based on TIMP2 (Hsa)
